protein phosphatase inhibitor activity (GO:0004864)
Drosophila melanogaster, FlyEnrichr library GO Molecular Function 2018

Set type: genes annotated to a Gene Ontology molecular function

Genes (11):
Tap42, I-2, CG6380, NiPp1, CG13994, endos, CycG, I-3, I-t, CG17124, CG12620
